GO term: geranyl diphosphate biosynthetic process
Species: Gallus gallus
Database: Gene Ontology annotations
Description: The chemical reactions and pathways resulting in the formation of geranyl diphosphate.
Identifier: GO:0033384
Synonyms: geranyl diphosphate anabolism; geranyl diphosphate biosynthesis; geranyl diphosphate formation; geranyl diphosphate synthesis; geranyldiphosphate biosynthetic process
Parent terms: is a phospholipid biosynthetic process; is a terpenoid biosynthetic process; is a geranyl diphosphate metabolic process
Aspect: biological process
Evidence codes: IEA electronic annotation

Genes annotated directly (1):
- FDPS (farnesyl diphosphate synthase): involved in, IEA
